# Hip circumference 49 raw

Organism: Homo sapiens
Source: Enrichr library UK Biobank GWAS v1
Set type: genes mapped to variants associated with a trait
Resource: https://www.ukbiobank.ac.uk/tag/gwas/

Genes (536):
A3GALT2, ABHD15, ABHD17C, ABLIM3, ADAMTS10, ADAMTS2, ADAMTS9, ADAMTSL3, ADARB1, ADCY3, ADCY9, ADGRB2, ADGRG6, ADK, AGAP1, AGBL4, AHCY, AHRR, AK5, AKAP6, ALDH2, ANAPC1, ANAPC10, ANAPC4, ANAPC7,
ANGPTL7, ANKDD1B, ANKRD31, AP3B1, APOE, AR, ARHGEF26, ARHGEF6, AS3MT, ASIC2, ASTN2, ASXL3, ATAD5, ATP13A1, ATP2A1, ATP2B1, AUTS2, AXIN1, BAG6, BBS1, BCL11A, BCL11B, BCL2, BCL2L11, BCL2L2,
BCL7A, BDNF, BFSP1, BICD2, BLK, BMF, BMPER, BNC2, BORCS7, BPTF, BRINP3, C12orf42, C14orf39, C6orf15, C7orf25, C9orf153, CADM2, CADPS, CADPS2, CALCR, CALN1, CAMK1G, CARMIL1, CAST, CBLN4,
CCDC171, CCK, CCND2, CCND3, CCNE1, CDH11, CDH13, CDH20, CDK2, CDK6, CDKAL1, CELF1, CENPC, CENPW, CEP120, CGGBP1, CHCHD7, CHORDC1, CHRDL1, CIAO3, CIBAR1, CLVS1, CNBD2, COBLL1, COPZ2,
COX6A1, CPEB4, CPNE4, CPS1, CRIM1, CRTAC1, CRTC1, CSMD2, CTBP2, CUX2, CWH43, CXXC5, CYBRD1, CYP19A1, DACH2, DAXX, DCAF16, DCST2, DDC, DDX19B, DDX20, DGLUCY, DIAPH3, DIDO1, DIRC3,
DLEU7, DLG4, DLK1, DMD, DNAH10, DNAJB4, DNAJC1, DNAJC27, DNAJC5, DNM3, DOCK11, DOT1L, DUSP6, E2F1, E2F7, ECE2, EDA2R, EDNRB, EFEMP1, EFNA5, EIF3C, EMC3, EMILIN2, EPHB1, ERI1,
ESR1, ETAA1, ETS2, ETV5, EXOSC9, EYA2, EYA4, FAF1, FAIM2, FAM13A, FAM13B, FAM220A, FAM9B, FANCL, FBXL17, FGF21, FKBP9, FOXO3, FPGT-TNNI3K, FSHB, FTO, FUBP1, GABBR1, GAK, GALNT10,
GATB, GCKR, GCNT4, GDF5, GGT7, GINS1, GIPR, GMDS, GNA12, GNAT2, GNGT1, GNPDA2, GOLGA3, GORAB, GPAM, GPR26, GPR61, GRID1, GRM4, GTF3A, GTPBP1, H2BC6, H4C11, HAPSTR1, HBEGF,
HEY2, HHIP, HIVEP1, HIVEP2, HIVEP3, HLA-A, HLA-DQA2, HMGA2, HNF1A, HNF4G, HOXA11, HR, HS6ST3, HSD17B12, HTR1A, HUWE1, ID4, IGF1R, IGF2BP1, IGF2BP2, IL12RB1, IL13RA1, ILF3, ILRUN, INS,
INSR, INVS, IPO9, IQSEC1, IRX1, ISL1, ITM2A, ITPR2, JADE2, JAKMIP3, KAT6B, KCNB2, KCNH2, KCNJ2, KCNT2, KDM2B, KIT, KLC1, KLF13, KLF14, KLF16, KLF7, KLHL24, KMT5A, KNTC1,
KRTAP4-16, L3MBTL3, LCORL, LDLRAD4, LIN28B, LINC01118, LINGO2, LMO3, LMX1B, LONRF2, LRFN2, LRFN4, LSM5, LTBP1, LTO1, LUZP1, LY86, LYPLAL1, MACF1, MAD1L1, MAFB, MAGI2, MAN1A1, MAP2K5, MAPK14,
MAPKAPK5, MAST4, MC4R, MCHR2, MED13L, MED23, MEF2C, METAP1D, METTL15, METTL4, MEX3A, MIB2, MITF, MKX, MLLT10, MLXIP, MLXIPL, MPHOSPH9, MPPED2, MRAS, MSRA, MST1R, MTMR11, MVK, MYO19,
MYO1E, NAV1, NBEAL1, NCOA6, NCOR1, NEDD1, NEGR1, NEO1, NFAT5, NFIL3, NFIX, NFKBIA, NHSL3, NIM1K, NLGN1, NPC1, NPIPB6, NPPB, NR2F1, NRP1, NRXN2, NRXN3, NSUN3, NTNG1, NUDT12,
OLFM4, OPRM1, OPTC, OR12D2, OTOL1, OTUD7B, OVOL1, PACS1, PAH, PARD3B, PATJ, PAX2, PCDH17, PCDH18, PCDH9, PCSK1, PCSK2, PDCD6, PDE3B, PDE4B, PDILT, PDZRN4, PEMT, PEPD, PGP,
PHACTR1, PHC2, PIAS1, PIAS4, PINX1, PITPNM2, PKD1, PKHD1, PLA2G6, PLAG1, PLXND1, POC5, POLR2L, POM121C, POU5F1B, PPARA, PPARD, PPARG, PPL, PPP1CB, PPP1R10, PPP2R3A, PRKD1, PRPH2, PRRC2A,
PRSS16, PRSS8, PRUNE1, PTBP2, PTCH1, PTPN11, PUM1, QKI, RAB11FIP4, RAB27B, RABEP1, RABGAP1L, RAD54B, RALY, RANBP17, RAPGEFL1, RARB, RASA2, RASEF, RASGEF1B, RBM26, RBMS3, RCC1L, RELN, RGP1,
RIT2, RMC1, RNF103-CHMP3, RNF5, RPL6, RPP21, RPS6KA5, RPTOR, RRAS2, RSPO3, RSU1, RTN4, RTN4RL1, RUNX1, SCAND3, SCRIB, SDIM1, SEC16B, SELENOP, SEMA3F, SEMA6D, SETBP1, SETD5, SGO1, SHTN1,
SKAP1, SKOR1, SLBP, SLC16A7, SLC22A12, SLC22A3, SLC25A37, SLC2A2, SLC30A10, SLC39A11, SLC39A13, SLC39A8, SLC4A10, SLIT2, SMAD3, SMARCAL1, SNRPC, SNX19, SOS2, SP9, SPATA17, SPATA19, SPRY4, SRL, SRRM2,
SSBP2, STAG1, STAP1, STC2, STX1B, STXBP6, SULT1A1, SYT14, SYT16, SYT9, TAFA2, TAFA5, TAL1, TANC1, TAOK2, TBX15, TBX22, TCF7L2, TCP11, TEX10, TEX29, TFAP2B, TFAP2D, TMEM100, TMEM160,
TMEM161B, TMEM165, TMEM18, TMEM219, TMEM60, TNFAIP8, TOM1, TOM1L1, TOPAZ1, TP53BP1, TPCN2, TRAF3, TRIB1, TRIM13, TRIM26, TRIM27, TRIP12, TRPS1, TSC22D2, TSHZ2, TSNARE1, UBE2E3, UBE3D, UBXN7, ULK4,
UNC79, UPK3B, USP25, UTP18, VEGFA, VIRMA, VPS53, WARS2, WBP2, WNK1, WNT4, WWP2, XKR6, XXYLT1, YEATS2, YTHDF3, YWHAB, ZBTB38, ZBTB7A, ZC3H4, ZDHHC15, ZFAT, ZFHX3, ZFHX4, ZFP64,
ZFYVE1, ZIC3, ZNF165, ZNF19, ZNF322, ZNF341, ZNF503, ZNF521, ZNF664, ZSCAN2, ZSCAN9
